GO term: phosphopantothenate--cysteine ligase activity
Species: Dictyostelium discoideum
Database: Gene Ontology annotations
Description: Catalysis of the reaction: CTP + (R)-4'-phosphopantothenate + L-cysteine = CMP + diphosphate + (R)-4'-phosphopantothenoyl-L-cysteine. Cysteine can be replaced by some of its derivatives.
Identifier: GO:0004632
Synonyms: phosphopantothenate-cysteine ligase activity; phosphopantothenoylcysteine synthetase activity
Parent terms: is a acid-amino acid ligase activity
Aspect: molecular function
Evidence codes: IBA biological aspect of ancestor

Genes annotated directly (1):
- DDB_G0282611 (phosphopantothenatecysteine ligase): enables, IBA
